Curated Gene Ontology annotations of one organism
Evidence codes: IDA direct assay

peptide metabolic process (biological process, GO:0006518)
- pepT (Peptidase T): involved in, IDA PMID:15752689

proteolysis (biological process, GO:0006508)
- pepT: involved in, IDA PMID:15752689

tripeptide aminopeptidase activity (molecular function, GO:0045148)
- pepT: enables, IDA PMID:15752689

Organism: Lactococcus lactis subsp. hordniae
